upper basal lateral hypothalamic area
Mus musculus, Enrichr library Allen Brain Atlas

Set type: genes expressed above or below the brain average in a brain structure
Resource: http://www.brain-map.org/

Up-regulated or higher (301):
A1bg, Aaas, Aamp, Abcc9, Acss1, Adcyap1, Adm, Adra2a, Aff4, Aida, Aldh1l1, Angel2, Angptl1, Ankrd2, Anxa13, Ap2m1, Arhgap36, Arl10, Arl6, Armc3, Art4, Asb4, Asb9, Avpr1a, Baiap3,
Bbc3, Bcs1l, Bdh2, Bex4, Bpifb1, Brd1, Bsx, C12ORF10, C19ORF47, C19ORF53, C1ORF146, C1ORF198, C1ql4, C22ORF23, C2ORF47, C3ar1, C5ORF42, Calcr, Cartpt, Cbx5, Cby3, Ccdc68, Ccdc82, Ccn1, Cd1d1,
Cd200, Cd81, Cd8b1, Cdk18, Cdk20, Cdkn2c, Chaf1a, Cinp, Clcf1, Cldn12, Cnpy4, Col2a1, Col6a6, Coq7, Cryba2, Crybg2, Cwc15, Cwc25, Daxx, Dclre1b, Dcn, Dcxr, Ddx39b, Des, Dmbt1,
Dnajc16, Dock6, Donson, Ece2, Edn3, Efcab5, Epm2aip1, Erp29, Esyt3, Exoc7, Fah, FAM127C, Fam53a, Fbln1, Fbxl4, Fbxo10, Fezf1, Fkbp6, Flywch2, Foxm1, Frmd8, Fxyd6, Gabrp, Gabrq, Gal,
Galns, Galr1, Gan, Get1, Ghrhr, Glo1, Gnai2, Gpc4, Gpr101, Gpr35, Gpr62, Gpx3, Gramd1a, Grb10, Gstz1, Gsx1, Gtf2h2, Gtf3c2, Gtf3c6, Hacl1, Hcrt, Hdac11, Hdc, Hmgcs2, Hmgxb3,
Igf2, Il17f, Il6ra, Isl1, Isl2, Itih3, Itm2a, KIAA1024L, Kif17, Kin, Kmt5c, Krt34, Lair1, Lcn8, Ldoc1, Lgals2, Lin9, Luc7l, Magel2, Ebf3, Mapt, Marco, Mbd6, Megf8, Mesd,
Mgp, Mknk1, Mlc1, Morn1, Mpo, Msrb2, Mtss2, Mttp, Muc13, Mycbpap, Nags, Ndn, Ndrg2, Nenf, Nfkb2, Nit2, Nkain2, Nkg7, Nme3, Nmrk1, Nr2c1, Nr2e3, Nr5a1, Nrsn2, Nsfl1c,
Nts, Nubpl, Nup155, Odf4, Ostc, Pam, Pcbd1, Pcca, Pcdh17, Pcsk1, Pcsk1n, Pctp, Peg10, Pfdn5, Phlda1, Phospho2, Pi15, Pigl, Pik3ip1, Pkia, Pkp3, Pla2g1b, Pmch, Pnma8b, Podxl2,
Rax, Rab27b, Ralb, Rbm27, Rbm4, Rbm44, Reps1, Rere, Rhbdd2, Rimklb, Ripk3, Rpl35a, Rpl37a, Rps23, Rps25, Rps26, Rps28, Rwdd2a, Samsn1, Scarb2, Scg2, Scn7a, Selp, Sema4a, Sema4g,
Sgsm1, Sh3kbp1, Shd, Shkbp1, Slc12a4, Slc16a10, Slc1a4, Slc1a6, Slc25a15, Slc25a38, Slc30a5, Slc5a2, Slc6a11, Slc6a16, Slc6a3, Slc7a5, Slc9a6, Smad2, Smurf1, Sp1, Spon2, Ssh1, Ssr1, Stard6, Stat5b,
Sypl2, Tac2, Tacr3, Tapbp, Tbxas1, Tekt4, Tektl1, Tent5a, Tfap2d, Tgfbr1, Tgm5, Tigd2, Timcc, Timp2, Tkt, Tmbim6, Tmc3, Tmed10, Tmed3, Tmed4, Tmem183a, Tmprss11a, Tnrc6a, Tox4, Trex1,
Trim39, Trip4, Tsc22d1, Ubl5, Uck2, Ucp1, UGT1A4, UGT2B28, Use1, Usp50, Vat1, Vps11, Vsig8, Wdr6, Wee2, Wfdc5, Wif1, Xpc, Ydjc, Zbtb5, Zcchc12, Zfr, Zhx1, Zmym5, ZNF395,
ZNF658

Down-regulated or lower (300):
Tmem135, Hif1an, Nfam1, Zfp800, Lbr, Zfp62, CYP2C18, C4ORF47, Xkr8, Rbp2, Rnf182, Depdc1b, Ankrd12, H2aj, Rspo2, Kcns2, Far2, Pcdhb6, Acox3, Dlgap3, Nop10, Laptm4b, Dhx16, Ehd2, Unc45a,
C18ORF54, Brdt, ZNF438, Trim11, Mtpap, Il17re, Lrriq1, Vrk1, Gucy1a2, Pde6h, Gpr87, Ctla4, Cimap1a, Col4a6, Prkd2, Ppp2r1b, Krt75, Ly6g5c, Isg20l2, Ibsp, Pacsin3, Ppil6, Zfp37, Zfp513, Myf5,
Ncapd3, Mtg1, Ift54, Crybg3, Hoxa7, Gigyf2, Aloxe3, KIAA1377, Cenpp, Hkdc1, Oca2, Etfb, Exoc8, Arid5a, Fstl1, Polrmt, Notch4, Rbpj, Drc11, C16ORF46, Tppp2, Peds1, Ufm1, Eef1akmt2, Slc4a5,
Serpinb9, Adamts10, Mrpl34, Pias3, Shox2, Zdhhc3, Gpkow, Tns4, Ift70b, Gpr135, Fhit, Krt79, Gab3, E2f8, Mylpf, Ppargc1b, Cklf, Cdkn2aip, Dusp12, Tnnt2, Pno1, Agr3, SLC35E2B, Lsm14b, KIAA2018,
Nup210l, Musk, Pde6c, Adcy1, Hoxc4, Abraxas1, Lmnb1, Abhd6, Pdcd10, Twist1, Scyl3, Vps36, Pnpla5, Brsk2, Mtrf1l, Hal, Ccdc13, Aff1, Mchr1, Helq, Umodl1, Ticam2, Fcamr, Grpel2, Zfp354c,
Pdcd6, Gpbar1, Zfp341, Mfap3l, Trim8, Cep72, Zscan30, Klf13, Scnn1a, Tnrc18, Krt35, A2ml1, Fbxw7, PTPN20B, Mrpl41, Mrps2, Dpp3, Ncbp1, Bmpr1b, Foxi3, Sspo, Srsf9, Irx4, Gtf2a1, Trim33,
Hes2, Mbd2, Rnf20, Bnip1, Plekhg5, Kpna2, Actr6, Bap1, Tmem220, Rapgef6, Foxk1, Plpp7, Nt5m, Or51f2, Lrrc8b, Stk10, Rc3h1, Or13j1, Hephl1, Klf12, Mecr, Nup133, Pdzrn3, Taf2, Hk3,
Spopl, C16ORF59, Thoc1, Nudt22, Camsap1, Camk1d, Klb, Farp1, Lif, Plin5, Ctnna2, C9ORF9, Tada1, Zfp804a, Zdhhc21, Lrriq3, Nol10, Upk1a, Ambp, Unc50, Hps4, Mpped2, Ccdc126, Wasf2, Rnase6,
Hoxc12, C1QTNF9B, Kcnmb1, Rmi1, Fktn, Nploc4, Rbmx, Pcdhgb7, Mipol1, C9ORF117, Cstf1, Prkaa1, Mrpl3, Hdx, Lpar3, Il1rapl2, Taf3, Eif1ax, Zic4, Bdkrb2, Rsph14, Klhl3, Glt1d1, Pex10, Gpr151,
Ybx2, Mycbp, Prps2, C1ORF233, Rwdd3, Mllt10, Fbxl15, Crisp1, Mlx, Vsig10, Gpr18, Gsc, C3ORF18, Mxd1, Pcdha6, Taf5l, Lats2, Pcgf3, Notum, Sh3rf3, Abcc5, Tcf12, Plpbp, Arl11, Kbtbd2,
Tmed5, Tpcn1, Pigx, Exoc5, Cox11, Kcp, Trat1, Slc38a9, Plekhg6, C12ORF60, Zbtb37, Mfrp, S100a3, Pigm, Fut7, Prkd1, Tmed6, Ift46, Pigb, Polh, Snx31, Zp3, LOC100652824, SIGLEC8, Rint1,
Tmem216, Gtsf1l, Slc71a2, Supv3l1, Ppm1h, Ccna1, Slc6a2, Naa30, SLCO6A1, Kif9, Cdk6, Cfl1, Dock3, Prrg2, Gfod1, Kdm4d, Gramd2a, Trim37, Efhc1, Ccno, Slc35f3, Cep295, Tdp2, E2f2, C4ORF22
